Set: Aortic valve stenosis
Species: Homo sapiens
Database: Enrichr library Rare Diseases GeneRIF Gene Lists
Set type: genes associated with a disease
Resource: https://www.ncbi.nlm.nih.gov/gene/about-generif

Genes (196):
ACAD9, ACAN, ACE, ACE2, ACTC1, ACTN2, ADAMTS5, ADORA2A, AGER, AGT, AGTR1, AKT1, ALPK3, ANXA6, APLN, APOB, BAZ1B, BCL7B, BHMT, BHMT2, BMP2, BMP7, C1QTNF9, CACNA1C, CACNB2,
CALM3, CALR, CAPN1, CASQ2, CCL21, CCND1, CCR9, CD36, CD44, CHGB, CLN3, CMA1, COX15, CRP, CSRP3, CTNNA3, CXCL12, DDIT3, DES, DKK1, DPP4, DSP, DTNBP1, EDN1, ELAC2,
ELN, ENPP1, ENPP2, FBLN1, FBN1, FBXL4, FGF23, FHL2, FLNC, FN1, FTO, GAA, GABRA1, GATA2, GATA4, GATA6, GDF11, GDF15, GLA, GP1BA, GP6, GTF2I, GTF2IRD1, GTPBP3, H19,
HIF1A, HIP1, HMGB1, HOPX, HOTAIR, HRAS, IL10, IL32, IL33R, IL6R, ITGAM, KARS1, KAT8, KCNQ1, KHK, KL, KMT2D, LAMP2, LCN2, LEP, LGALS3, LPA, MGP, MICU2, MIR10B,
MIR15A, MIR17HG, MIR195, MIR21, MIR214, MIR29A, MIR378A, MIR423, MIR590, MIR92A1, MIR92A2, MMP3, MMP9, MSTN, MT-TL1, MTHFR, MYBPC3, MYBPH, MYH14, MYH7, MYL2, MYL3, MYLK2, MYOZ2, MYPN,
NOS1AP, NOTCH1, NPHS1, NPPB, NT5E, NTF3, NTRK1, OLR1, OPA1, PALMD, PCSK9, PDE9A, PLA2G2E, PLA2G5, PLA2G7, PLAUR, PLN, PON1, PPARGC1A, PPP1R13L, PRF1, PRKAG2, PTGS2, PTPA, PTPN11,
RAF1, RCC1L, RETN, RIT1, RNLS, RUNX2, RYR1, RYR2, S100A4, SCAF1, SCN10A, SCN5A, SDHD, SF3B1, SLC8A1, SOD1, SOX9, SPARC, SPP1, ST2, TAB2, TAB3, TGFB1, TIMP1, TMEM70,
TNFRSF11A, TNFRSF11B, TNFSF11, TNNC1, TNNI3, TNNI3K, TNNT1, TNNT2, TP53, TPM1, TRIM24, TRIM32, TRIM63, TTN, TXN2, VEGFA, VWF, WNT11, WNT5A, WNT5B, YAP1
